Organism: Canis lupus familiaris
Source: Gene Ontology annotations
Aspect: cellular component
Evidence codes: IEA electronic annotation

Genes annotated directly: is active in, IEA (10):
FBXO45, GNAQ, HOMER1, HTT, KIF5B, NEDD4, PIN1, SENP7, SUMO3, UBE3A

GO term: postsynaptic cytosol
The region of the cytosol consisting of all cytosol that is part of the postsynapse.
Identifier: GO:0099524
Parent terms: is a cytosol; part of postsynapse
